WNT9A (Homo sapiens): relations recorded in MSigDB transcription factor motif sets

WNT9A has its expression controlled by AR; BPTF; ETS2; HAND1; HNF1A; LEF1; LHX3; LMO2; MECOM; MYOG; NR3C1; PAX4; REPIN1; TAL1; TCF3; TFAP4; TFDP1; ZBTB18; ZEB1.